Organism: Homo sapiens
Source: Enrichr library lncHUB lncRNA Co-Expression
Set type: genes whose expression correlates most with the named gene across public RNA-seq samples
Resource: https://amp.pharm.mssm.edu/lnchub/

Genes (100):
- MYOCD (myocardin)
- KCNMB1 (potassium calcium-activated channel subfamily M regulatory beta subunit 1)
- IRS4 (insulin receptor substrate 4)
- PRDM9 (PR/SET domain 9)
- PALLD (palladin, cytoskeletal associated protein)
- DACT3 (dishevelled binding antagonist of beta catenin 3)
- FBXL22 (F-box and leucine rich repeat protein 22)
- CNN1 (calponin 1)
- ACTG2 (actin gamma 2, smooth muscle)
- CALD1 (caldesmon 1)
- SMTN (smoothelin)
- PDLIM7 (PDZ and LIM domain 7)
- GPR150 (G protein-coupled receptor 150)
- NDE1 (nudE neurodevelopment protein 1)
- TPM1 (tropomyosin 1)
- DAPK3 (death associated protein kinase 3)
- ADRB3 (adrenoceptor beta 3)
- MAB21L2 (mab-21 like 2)
- OPN1SW (opsin 1, short wave sensitive)
- FILIP1L (filamin A interacting protein 1 like)
- KCNH2 (potassium voltage-gated channel subfamily H member 2)
- SPACA3 (sperm acrosome associated 3)
- INAFM2 (InaF motif containing 2)
- BDKRB1 (bradykinin receptor B1)
- EOGT (EGF domain specific O-linked N-acetylglucosamine transferase)
- SYNM (synemin)
- NID1 (nidogen 1)
- SSX2IP (SSX family member 2 interacting protein)
- TCF24 (transcription factor 24)
- TSPAN2 (tetraspanin 2)
- HAND2 (heart and neural crest derivatives expressed 2)
- C8orf88 (chromosome 8 open reading frame 88)
- LGI2 (leucine rich repeat LGI family member 2)
- PLEKHO1 (pleckstrin homology domain containing O1)
- CHRDL2 (chordin like 2)
- SLC2A4 (solute carrier family 2 member 4)
- SPMAP2L (sperm microtubule associated protein 2 like)
- PDLIM3 (PDZ and LIM domain 3)
- COL25A1 (collagen type XXV alpha 1 chain)
- ADRA1D (adrenoceptor alpha 1D)
- GEM (GTP binding protein overexpressed in skeletal muscle)
- TDRD3 (tudor domain containing 3)
- VCL (vinculin)
- ITGB1BP2 (integrin subunit beta 1 binding protein 2)
- BMPER (BMP binding endothelial regulator)
- LMOD1 (leiomodin 1)
- CNTNAP3 (contactin associated protein family member 3)
- PRDM7 (PR/SET domain 7)
- PRPS2 (phosphoribosyl pyrophosphate synthetase 2)
- HSPB7 (heat shock protein family B (small) member 7)
- GPR85 (G protein-coupled receptor 85)
- KANK2 (KN motif and ankyrin repeat domains 2)
- FBXO32 (F-box protein 32)
- PAEP (progestagen associated endometrial protein)
- CNTNAP3C (contactin associated protein family member 3C)
- TGFB1I1 (transforming growth factor beta 1 induced transcript 1)
- PRUNE2 (prune homolog 2 with BCH domain)
- KCNMA1 (potassium calcium-activated channel subfamily M alpha 1)
- IGFBPL1 (insulin like growth factor binding protein like 1)
- OVOL3 (ovo like zinc finger 3)
- HEPH (hephaestin)
- GREM2 (gremlin 2, DAN family BMP antagonist)
- GOLGA8G (golgin A8 family member G)
- JPH2 (junctophilin 2)
- ASB2 (ankyrin repeat and SOCS box containing 2)
- NEXN (nexilin F-actin binding protein)
- ASB5 (ankyrin repeat and SOCS box containing 5)
- FERMT2 (FERM domain containing kindlin 2)
- RAB23 (RAB23, member RAS oncogene family)
- ADAMTSL1 (ADAMTS like 1)
- CACNG5 (calcium voltage-gated channel auxiliary subunit gamma 5)
- P2RY14 (purinergic receptor P2Y14)
- FLNC (filamin C)
- BAG2 (BAG cochaperone 2)
- MRGPRF (MAS related GPR family member F)
- SYNC (syncoilin, intermediate filament protein)
- FOXF1 (forkhead box F1)
- IL1B (interleukin 1 beta)
- OR2C3 (olfactory receptor family 2 subfamily C member 3)
- TPM2 (tropomyosin 2)
- FOXP2 (forkhead box P2)
- PIP4P2 (phosphatidylinositol-4,5-bisphosphate 4-phosphatase 2)
- IL11 (interleukin 11)
- RBPMS2 (RNA binding protein, mRNA processing factor 2)
- GOLGA8F (golgin A8 family member F)
- CAND2 (cullin associated and neddylation dissociated 2 (putative))
- POPDC2 (popeye domain cAMP effector 2)
- ALDH1B1 (aldehyde dehydrogenase 1 family member B1)
- ZFYVE28 (zinc finger FYVE-type containing 28)
- CHRM2 (cholinergic receptor muscarinic 2)
- EMILIN1 (elastin microfibril interfacer 1)
- SPANXN4 (SPANX family member N4)
- SLMAP (sarcolemma associated protein)
- OSTM1 (osteoclastogenesis associated transmembrane protein 1)
- PTGS2 (prostaglandin-endoperoxide synthase 2)
- MTCL1 (microtubule crosslinking factor 1)
- GPR20 (G protein-coupled receptor 20)
- TNC (tenascin C)
- ADAM19 (ADAM metallopeptidase domain 19)
- CACNA1C (calcium voltage-gated channel subunit alpha1 C)

Set: LINC02269
